Organism: Mus musculus
Source: miEAA, miRTarBase mature

microRNAs (6):
- mmu-miR-541-5p
- mmu-miR-692
- mmu-miR-9-5p
- mmu-miR-34b-5p
- mmu-miR-186-5p
- mmu-miR-223-3p

microRNA set: Fmnl2
